Organism: Mus musculus
Source: Alliance of Genome Resources curated wild-type expression
Aspect: anatomical structure

Genes expressed here (1):
- Cdh2 (cadherin 2): (TS23, RNA in situ) PMID:21267068

Structure: T5 annulus fibrosus
Identifier: EMAPA:19504
Parent terms: is a annulus fibrosus; part of T5 intervertebral disc
